Organism: Mus musculus
Source: MSigDB 2026.2.Mm, GO cellular component

Members (47):
- Col17a1 (collagen, type XVII, alpha 1)
- Col16a1 (collagen, type XVI, alpha 1)
- Col27a1 (collagen, type XXVII, alpha 1)
- Col2a1 (collagen, type II, alpha 1)
- Lox (lysyl oxidase)
- Col25a1 (collagen, type XXV, alpha 1)
- Lum (lumican)
- Col6a4 (collagen, type VI, alpha 4)
- Col28a1 (collagen, type XXVIII, alpha 1)
- Col5a2 (collagen, type V, alpha 2)
- Col14a1 (collagen, type XIV, alpha 1)
- Col22a1 (collagen, type XXII, alpha 1)
- Col4a6 (collagen, type IV, alpha 6)
- Col9a1 (collagen, type IX, alpha 1)
- Col1a2 (collagen, type I, alpha 2)
- Col11a2 (collagen, type XI, alpha 2)
- Col6a2 (collagen, type VI, alpha 2)
- Col4a1 (collagen, type IV, alpha 1)
- Col6a5 (collagen, type VI, alpha 5)
- Col4a4 (collagen, type IV, alpha 4)
- Dcn (decorin)
- Col6a1 (collagen, type VI, alpha 1)
- Col26a1 (collagen, type XXVI, alpha 1)
- Col3a1 (collagen, type III, alpha 1)
- Col4a3 (collagen, type IV, alpha 3)
- Col10a1 (collagen, type X, alpha 1)
- Col13a1 (collagen, type XIII, alpha 1)
- Col5a1 (collagen, type V, alpha 1)
- Col19a1 (collagen, type XIX, alpha 1)
- Col4a5 (collagen, type IV, alpha 5)
- Col15a1 (collagen, type XV, alpha 1)
- Col8a2 (collagen, type VIII, alpha 2)
- Col9a3 (collagen, type IX, alpha 3)
- Col24a1 (collagen, type XXIV, alpha 1)
- Col20a1 (collagen, type XX, alpha 1)
- Col5a3 (collagen, type V, alpha 3)
- Col12a1 (collagen, type XII, alpha 1)
- Col18a1 (collagen, type XVIII, alpha 1)
- Col9a2 (collagen, type IX, alpha 2)
- Col8a1 (collagen, type VIII, alpha 1)
- Col4a2 (collagen, type IV, alpha 2)
- Col11a1 (collagen, type XI, alpha 1)
- Col6a6 (collagen, type VI, alpha 6)
- Col6a3 (collagen, type VI, alpha 3)
- Col1a1 (collagen, type I, alpha 1)
- Col23a1 (collagen, type XXIII, alpha 1)
- Col7a1 (collagen, type VII, alpha 1)

Gene set: GOCC_COLLAGEN_TRIMER
collagen trimer
Exact source: GO:0005581
